MED26 (mediator complex subunit 26) (part 1 of 5)
Homo sapiens, GTRD 20.06

Method: at least one ChIP-seq meta-cluster of the factor in the promoter, -1000 to +100 bp from the transcription start site

Bound genes (13850):
A2M-AS1, AAAS, AACS, AAGAB, AAK1, AAMDC, AAMP, AANAT, AAR2, AARS2, AARSD1, AASDH, AASDHPPT, AASS, AATF, ABAT, ABCA11P, ABCA15P, ABCA17P, ABCA4, ABCA5, ABCA7, ABCB10, ABCB6, ABCB7,
ABCB8, ABCB9, ABCC1, ABCC10, ABCC11, ABCC12, ABCC2, ABCC3, ABCC4, ABCC5-AS1, ABCD1, ABCD3, ABCD4, ABCE1, ABCF1, ABCF2, ABCF3, ABCG2, ABCG4, ABHD10, ABHD11, ABHD12, ABHD13, ABHD14A, ABHD14A-ACY1,
ABHD14B, ABHD16A, ABHD17A, ABHD17B, ABHD17C, ABHD18, ABHD2, ABHD3, ABHD5, ABHD6, ABI1, ABI2, ABITRAM, ABL1, ABL2, ABLIM1, ABO, ABR, ABRAXAS1, ABRAXAS2, ABT1, ABTB1, ABTB2, AC001226.1, AC002310.2,
AC002310.4, AC002470.1, AC004156.1, AC004522.3, AC004771.3, AC004771.4, AC004803.1, AC004825.2, AC004832.5, AC004839.2, AC004895.1, AC004908.2, AC004917.1, AC005229.4, AC005256.1, AC005288.1, AC005332.1, AC005332.4, AC005342.1, AC005523.1, AC005614.1, AC005625.1, AC005696.1, AC005759.1, AC005779.2,
AC005785.1, AC005786.2, AC005912.2, AC005920.1, AC005972.1, AC005972.3, AC006063.1, AC006116.9, AC006213.2, AC006483.2, AC006504.7, AC007029.1, AC007250.1, AC007405.2, AC007405.3, AC007493.2, AC007663.3, AC007834.1, AC007881.3, AC007952.4, AC008115.1, AC008403.3, AC008406.3, AC008438.2, AC008572.1,
AC008608.2, AC008655.2, AC008667.4, AC008686.1, AC008734.2, AC008735.2, AC008750.5, AC008763.1, AC008764.6, AC008897.2, AC009061.1, AC009097.2, AC009126.1, AC009133.2, AC009133.4, AC009163.7, AC009309.1, AC009403.2, AC009812.1, AC009961.1, AC010198.1, AC010223.1, AC010271.2, AC010319.5, AC010327.5,
AC010336.1, AC010487.3, AC010504.1, AC010547.2, AC010654.1, AC010735.2, AC010761.2, AC010907.2, AC010913.1, AC010997.2, AC010997.3, AC010997.5, AC011445.2, AC011466.1, AC011479.2, AC011498.1, AC011815.1, AC012306.2, AC012313.7, AC012313.9, AC012358.3, AC012368.1, AC012531.1, AC012615.1, AC012676.3,
AC013394.1, AC013451.2, AC013565.3, AC013731.1, AC015712.1, AC015726.2, AC015795.1, AC015802.4, AC015813.4, AC015819.2, AC015849.2, AC015878.2, AC015912.3, AC016027.1, AC016257.1, AC016405.2, AC016738.1, AC016773.1, AC016831.1, AC017002.1, AC017083.1, AC017100.1, AC019131.1, AC019257.2, AC019349.1,
AC020558.1, AC020659.2, AC020765.2, AC020910.5, AC020922.4, AC020978.4, AC021016.3, AC022007.1, AC022098.2, AC022098.4, AC022146.2, AC022154.1, AC022364.1, AC022613.2, AC022784.3, AC022916.1, AC023509.3, AC023790.2, AC024267.6, AC024575.1, AC024610.2, AC024651.2, AC025162.2, AC025283.2, AC025442.1,
AC025766.1, AC026191.1, AC026202.2, AC026691.1, AC026785.3, AC027031.2, AC027307.1, AC027449.1, AC027644.3, AC027682.6, AC034102.3, AC034102.6, AC040914.1, AC044849.1, AC048341.2, AC051619.8, AC051649.1, AC053503.5, AC055717.1, AC055811.3, AC062015.1, AC064801.1, AC064836.3, AC067750.1, AC067930.1,
AC068205.2, AC068473.5, AC068580.1, AC068724.1, AC068831.6, AC068987.2, AC069148.1, AC069185.1, AC069213.1, AC073046.1, AC073263.2, AC073314.1, AC073389.1, AC073508.3, AC073842.1, AC073842.2, AC073896.4, AC073957.1, AC074032.1, AC074044.1, AC074050.2, AC074286.1, AC078802.1, AC078846.1, AC079305.1,
AC079305.3, AC079313.2, AC079447.1, AC079610.1, AC079790.1, AC079949.1, AC079949.2, AC083843.2, AC083880.1, AC084018.2, AC084125.1, AC084211.1, AC084346.1, AC087239.1, AC087289.2, AC087388.1, AC087752.3, AC090023.2, AC090115.1, AC090206.1, AC090360.1, AC090409.1, AC090527.3, AC090607.5, AC090844.2,
AC090912.1, AC091045.1, AC091212.1, AC091271.1, AC092119.3, AC092143.2, AC092171.4, AC092265.1, AC092279.1, AC092590.1, AC092807.3, AC092944.1, AC093152.1, AC093503.1, AC093512.1, AC093904.1, AC093916.1, AC096649.1, AC096920.1, AC097372.1, AC097532.2, AC098850.2, AC098934.4, AC099343.2, AC099508.1,
AC099524.1, AC099681.2, AC099684.3, AC099811.5, AC100778.2, AC100778.3, AC100793.2, AC100835.1, AC103724.3, AC103952.1, AC104123.1, AC104564.2, AC104662.2, AC105137.2, AC105460.1, AC105935.1, AC106028.2, AC106795.3, AC108868.2, AC110285.5, AC110285.6, AC110769.2, AC112236.2, AC114271.1, AC114488.3,
AC114489.1, AC114956.1, AC114956.3, AC116021.1, AC116036.2, AC116351.2, AC117394.2, AC118553.1, AC118754.2, AC118755.2, AC119427.1, AC120024.1, AC120498.9, AC121338.2, AC121757.1, AC121761.2, AC123595.2, AC124276.1, AC124861.1, AC124944.1, AC125494.1, AC126696.1, AC127002.2, AC127521.1, AC128687.2,
AC128709.1, AC129492.2, AC130343.2, AC131235.3, AC132872.1, AC133550.3, AC133552.5, AC134043.2, AC134349.1, AC134682.1, AC134772.1, AC135012.2, AC135050.5, AC135178.4, AC135782.3, AC137590.2, AC137630.3, AC138207.4, AC139530.1, AC142472.1, AC144836.1, AC145285.3, AC147067.1, AC211433.2, AC211476.2,
AC231533.1, AC233280.1, AC233992.3, AC242426.2, AC242426.3, AC243571.2, AC243585.2, AC243829.1, AC244034.2, AC244453.2, AC245014.3, AC245041.2, AC245052.1, AC254629.1, ACAA1, ACAA2, ACACA, ACAD10, ACAD11, ACAD8, ACAD9, ACADM, ACADS, ACADSB, ACADVL,
ACAP1, ACAP3, ACAT2, ACBD3, ACBD5, ACBD7, ACCS, ACD, ACE, ACER2, ACER3, ACIN1, ACKR2, ACLY, ACO1, ACO2, ACOT13, ACOT7, ACOT8, ACOT9, ACOX1, ACOX3, ACOXL, ACP1, ACP2,
ACP7, ACSF2, ACSF3, ACSL1, ACSL3, ACSL4, ACSL6, ACSS2, ACTB, ACTG1, ACTL6A, ACTMAP, ACTN2, ACTN3, ACTN4, ACTR10, ACTR1B, ACTR2, ACTR3, ACTR3B, ACTR3C, ACTR6, ACTR8, ACTRT3, ACVR1,
ACVR1B, ACVR2A, ACVR2B-AS1, ACY1, ACY3, ACYP1, ACYP2, ADA, ADAM10, ADAM11, ADAM15, ADAM17, ADAM19, ADAM22, ADAM9, ADAMTS10, ADAMTS14, ADAMTS17, ADAMTS3, ADAMTS7P4, ADAMTSL4, ADAMTSL5, ADAP1, ADAP2, ADAR,
ADARB1, ADAT1, ADAT2, ADAT3, ADCK1, ADCK5, ADCY3, ADCY6, ADCY6-DT, ADCY7, ADCY9, ADD1, ADD3, ADGRA2, ADGRA3, ADGRA3P1, ADGRB2, ADGRE2, ADGRE3, ADGRE5, ADGRF3, ADGRG1, ADGRG6, ADGRL1, ADGRL1-AS1,
ADGRV1, ADH5, ADIPOR1, ADIPOR2, ADISSP, ADK, ADM, ADNP, ADNP-AS1, ADNP2, ADO, ADORA1, ADORA2A, ADPGK, ADPRH, ADPRHL1, ADPRM, ADPRS, ADRA2B, ADRA2C, ADRM1, ADSL, ADSS1, AEBP2, AEN,
AF111167.1, AF213884.3, AFAP1, AFDN, AFF1, AFF4, AFF4-DT, AFG1L, AFG2A, AFG2B, AFG3L1P, AFG3L2, AFMID, AFTPH, AGA, AGAP1, AGAP2, AGAP3, AGBL3, AGBL5, AGBL5-AS1, AGFG1, AGFG2, AGGF1, AGK,
AGK-DT, AGL, AGO1, AGO2, AGO3, AGO4, AGPAT1, AGPAT3, AGPAT4, AGPAT5, AGPS, AGPS-DT, AGRN, AGTPBP1, AGTRAP, AHCTF1, AHCY, AHCYL1, AHI1, AHI1-DT, AHNAK, AHNAK2, AHR, AHRR, AHSA1,
AHSA2P, AIDA, AIF1L, AIFM1, AIG1, AIMP1, AIMP2, AIRIM, AJUBA, AK1, AK2, AK3, AK4, AK6, AK7, AK9, AKAP1, AKAP1-DT, AKAP10, AKAP11, AKAP12, AKAP13, AKAP17A, AKAP19, AKAP2,
AKAP3, AKAP7, AKAP8, AKAP8L, AKAP9, AKIP1, AKIRIN1, AKIRIN2, AKNAD1, AKR1A1, AKR1B1, AKR1C3, AKR1D1, AKR1E2, AKR7A2, AKT1, AKT1S1, AKT2, AKT3, AKTIP, AL008635.1, AL009181.1, AL020997.2, AL021878.2, AL022157.1,
AL022313.2, AL023803.3, AL023806.1, AL031432.3, AL031665.2, AL031848.1, AL031848.2, AL033528.2, AL034428.1, AL034548.1, AL035420.3, AL035701.1, AL049597.2, AL049612.1, AL049780.2, AL049796.1, AL080276.2, AL109614.1, AL109811.4, AL117335.1, AL118558.3, AL121820.2, AL121890.5, AL121906.1, AL121944.1,
AL132712.1, AL132857.1, AL133387.1, AL133396.2, AL133551.1, AL135905.1, AL136131.3, AL136172.1, AL136309.4, AL136982.7, AL137009.1, AL137060.3, AL137802.2, AL137856.1, AL138762.1, AL138767.1, AL138831.1, AL138831.2, AL138895.1, AL138966.2, AL139035.1, AL139099.4, AL139246.5, AL139286.2, AL139288.1,
AL139384.2, AL139412.1, AL139424.1, AL157400.5, AL157813.1, AL158151.4, AL158152.2, AL158211.3, AL158835.2, AL160271.2, AL160291.1, AL161668.1, AL161729.1, AL161756.1, AL161772.1, AL161785.3, AL161937.1, AL162171.1, AL162231.2, AL162311.3, AL162386.2, AL162591.2, AL162713.1, AL163953.1, AL353622.2,
AL353708.1, AL353708.3, AL353771.1, AL353801.3, AL353803.4, AL354707.1, AL354892.1, AL354919.2, AL355001.2, AL355472.2, AL355482.1, AL355490.2, AL356441.1, AL356488.2, AL357078.1, AL357314.1, AL358933.1, AL359397.1, AL359710.1, AL359711.2, AL359878.1, AL360012.1, AL365295.1, AL365436.2, AL390066.1,
AL390860.1, AL390866.1, AL391069.3, AL391869.1, AL392046.1, AL392172.1, AL442128.2, AL445490.1, AL449266.1, AL450992.1, AL451042.1, AL451085.1, AL512488.1, AL512604.3, AL513211.1, AL590714.1, AL590787.1, AL590822.1, AL591845.1, AL592071.1, AL592166.1, AL592295.4, AL592494.2, AL596094.1, AL627171.1,
AL645608.1, AL645939.4, AL645941.1, AL672277.1, AL691403.2, AL691482.3, AL731577.2, AL732292.2, AL732314.6, ALAS1, ALCAM, ALDH16A1, ALDH18A1, ALDH1A2, ALDH1A3-AS1, ALDH1B1, ALDH1L2, ALDH2, ALDH3A2, ALDH3B1, ALDH4A1, ALDH5A1, ALDH6A1, ALDH7A1, ALDH9A1,
ALDOA, ALG1, ALG10, ALG10B, ALG11, ALG12, ALG13, ALG14, ALG1L10P, ALG1L9P, ALG2, ALG3, ALG5, ALG6, ALG8, ALG9, ALKBH1, ALKBH2, ALKBH3, ALKBH4, ALKBH5, ALKBH6, ALKBH7, ALKBH8, ALMS1,
ALOX12B, ALOX12P2, ALPK1, ALPL, ALS2, ALS2CL, ALYREF, AMACR, AMBRA1, AMD1, AMDHD1, AMDHD2, AMER1, AMFR, AMIGO2, AMMECR1, AMMECR1L, AMN, AMN1-AS1, AMOTL1, AMOTL2, AMPD2, AMPD3, AMZ2, AMZ2P1,
ANAPC1, ANAPC10, ANAPC11, ANAPC13, ANAPC15, ANAPC16, ANAPC2, ANAPC4, ANAPC5, ANAPC7, ANGEL1, ANGEL2, ANGPTL4, ANGPTL6, ANK1, ANK2, ANK3, ANKEF1, ANKFN1, ANKFY1, ANKH, ANKHD1, ANKHD1-DT, ANKHD1-EIF4EBP3, ANKIB1,
ANKLE1, ANKLE2, ANKMY1, ANKMY2, ANKRA2, ANKRD10, ANKRD11, ANKRD11-AS2, ANKRD12, ANKRD13A, ANKRD13B, ANKRD13C, ANKRD13C-DT, ANKRD13D, ANKRD16, ANKRD17, ANKRD17-DT, ANKRD19P, ANKRD20A5P, ANKRD23, ANKRD24, ANKRD26, ANKRD27, ANKRD28, ANKRD31,
ANKRD33B, ANKRD33BP1, ANKRD34A, ANKRD36, ANKRD36B, ANKRD36C, ANKRD37, ANKRD39, ANKRD40, ANKRD40CL, ANKRD42, ANKRD42-DT, ANKRD44, ANKRD46, ANKRD49, ANKRD50, ANKRD52, ANKRD54, ANKRD6, ANKRD63, ANKRD9, ANKS1A, ANKS3, ANKS6, ANKUB1,
ANKZF1, ANLN, ANO10, ANO6, ANO7, ANO9, ANP32A, ANP32B, ANP32E, ANTKMT, ANTXR1, ANTXR2, ANXA1, ANXA11, ANXA2, ANXA3, ANXA4, ANXA5, ANXA7, AOAH, AOPEP, AP000347.2, AP000350.5, AP000547.3, AP000640.1,
AP000692.2, AP000757.2, AP000769.2, AP000781.1, AP000879.2, AP000892.1, AP000894.4, AP000911.1, AP000936.1, AP000944.1, AP001062.2, AP001107.3, AP001160.2, AP001160.3, AP001178.1, AP001267.1, AP001267.2, AP001412.1, AP001432.1, AP001437.1, AP002478.2, AP003068.1, AP003068.3, AP003419.2, AP003419.3,
AP004609.3, AP005137.2, AP005264.1, AP005329.3, AP006621.1, AP1AR, AP1B1, AP1G1, AP1G2, AP1M1, AP1M2, AP1S3, AP2A1, AP2A2, AP2B1, AP2M1, AP2S1, AP3B1, AP3D1, AP3M1, AP3M2, AP3S1, AP3S2, AP4B1, AP4E1,
AP4M1, AP4S1, AP5B1, AP5M1, AP5Z1, APAF1, APBA3, APBB1, APBB2, APBB3, APC, APEH, APEX1, APEX2, APH1A, APH1B, API5, APIP, APLF, APLP1, APLP2, APMAP, APOBEC3B, APOBEC3C, APOBEC3D,
APOBEC3G, APOBEC3H, APOL2, APOLD1, APOM, APOO, APOOL, APP, APP-DT, APPBP2, APPL1, APPL2, APRT, APTR, APTX, AQP6, AQR, ARAF, ARAP1, ARAP2, ARAP2-AS1, ARAP3, ARB2A, ARC, ARCN1,
AREG, AREL1, ARF1, ARF3, ARF4, ARF5, ARF6, ARFGAP1, ARFGAP2, ARFGAP3, ARFGEF1, ARFGEF1-DT, ARFGEF2, ARFIP1, ARFIP2, ARFRP1, ARG2, ARGLU1, ARHGAP1, ARHGAP10, ARHGAP11A, ARHGAP11B-DT, ARHGAP12, ARHGAP17, ARHGAP18,
ARHGAP21, ARHGAP22, ARHGAP23, ARHGAP27, ARHGAP29, ARHGAP29-AS1, ARHGAP31-AS1, ARHGAP32, ARHGAP33, ARHGAP4, ARHGAP40, ARHGAP42, ARHGAP44, ARHGAP45, ARHGAP5, ARHGAP8, ARHGDIA, ARHGEF1, ARHGEF10, ARHGEF11, ARHGEF12, ARHGEF17, ARHGEF18, ARHGEF19, ARHGEF2,
ARHGEF2-AS2, ARHGEF25, ARHGEF26, ARHGEF26-AS1, ARHGEF28, ARHGEF3, ARHGEF37, ARHGEF39, ARHGEF4, ARHGEF4-AS1, ARHGEF40, ARHGEF7, ARHGEF9, ARID1A, ARID1B, ARID2, ARID3A, ARID3B, ARID4A, ARID4B, ARID5A, ARIH1, ARIH2, ARIH2OS, ARK2C,
ARK2N, ARL1, ARL13B, ARL14EP, ARL14EPL, ARL15, ARL16, ARL2, ARL2-SNX15, ARL2BP, ARL3, ARL4A, ARL4C, ARL4D, ARL5A, ARL5B, ARL6, ARL6IP1, ARL6IP4, ARL6IP5, ARL6IP6, ARL8A, ARL8B, ARMC1, ARMC10,
ARMC12, ARMC2, ARMC3, ARMC5, ARMC6, ARMC7, ARMC8, ARMC9, ARMCX3, ARMCX5, ARMCX5-GPRASP2, ARMCX6, ARMH3, ARNT, ARNT2, ARNT2-DT, ARPC1A, ARPC1B, ARPC2, ARPC3, ARPC4, ARPC4-TTLL3, ARPC5L, ARPIN, ARPIN-AP3S2,
ARPP19, ARRB1, ARRDC1, ARRDC2, ARRDC3, ARRDC3-AS1, ARSA, ARSD, ARSG, ARSJ, ARSK, ART5, ARTN, ARV1, ARVCF, ASAH1, ASAH2B, ASAP1, ASAP3, ASB1, ASB13, ASB16-AS1, ASB6, ASB7, ASB8,
ASB9, ASCC1, ASCC2, ASCC3, ASF1A, ASF1B, ASGR1, ASH1L, ASH2L, ASIC1, ASL, ASNS, ASNSD1, ASPH, ASPHD1, ASPHD2, ASPSCR1, ASRGL1, ASS1, ASTE1, ASTN2, ASXL1, ASXL2, ATAD1, ATAD2,
ATAD2B, ATAD3A, ATAD3B, ATAD5, ATAT1, ATE1, ATF1, ATF2, ATF3, ATF4, ATF5, ATF6, ATF6-DT, ATF6B, ATF7, ATF7-NPFF, ATF7IP, ATF7IP2, ATG10, ATG101, ATG12, ATG13, ATG14, ATG16L1, ATG16L2,
ATG3, ATG4A, ATG4B, ATG4C, ATG4D, ATG5, ATG7, ATG9A, ATIC, ATL1, ATL2, ATL3, ATM, ATMIN, ATN1, ATOSA, ATOSB, ATOX1, ATP10D, ATP11A, ATP11B, ATP11C, ATP13A1, ATP13A3, ATP13A4,
ATP1A1, ATP1A1-AS1, ATP1A3, ATP1B1, ATP1B3, ATP23, ATP2A1, ATP2A1-AS1, ATP2A2, ATP2A3, ATP2B1, ATP2B1-AS1, ATP2B4, ATP2C1, ATP5F1A, ATP5F1B, ATP5F1C, ATP5F1D, ATP5F1E, ATP5IF1, ATP5MC1, ATP5MC2, ATP5MC3, ATP5ME, ATP5MF,
ATP5MF-PTCD1, ATP5MG, ATP5MJ, ATP5MK, ATP5PB, ATP5PD, ATP5PF, ATP5PO, ATP6AP1, ATP6AP1-DT, ATP6AP2, ATP6V0A1, ATP6V0A2, ATP6V0B, ATP6V0C, ATP6V0CP3, ATP6V0D1, ATP6V0D1-DT, ATP6V0E1, ATP6V1A, ATP6V1B1-AS1, ATP6V1B2, ATP6V1C1, ATP6V1D, ATP6V1E1,
ATP6V1E2, ATP6V1F, ATP6V1G1, ATP6V1G2, ATP6V1G2-DDX39B, ATP6V1H, ATP7B, ATP8A1, ATP8B1, ATP8B1-AS1, ATP8B2, ATP8B3, ATP9B, ATPAF1, ATPAF2, ATPSCKMT, ATR, ATRAID, ATRN, ATRX, ATXN1, ATXN10, ATXN1L, ATXN2, ATXN2-AS,
ATXN2L, ATXN3, ATXN7, ATXN7L1, ATXN7L2, ATXN7L3, ATXN7L3-AS1, ATXN7L3B, AUH, AUNIP, AUP1, AURKA, AURKAIP1, AURKB, AVL9, AVPI1, AXDND1, AXIN1, AXIN2, AXL, AZI2, AZIN1, B2M, B3GALNT1, B3GALNT2,
B3GALT6, B3GALT9, B3GAT3, B3GLCT, B3GNT2, B3GNT3, B3GNT4, B4GALNT1, B4GALT1, B4GALT2, B4GALT3, B4GALT4, B4GALT5, B4GALT6, B4GALT7, B4GAT1, B4GAT1-DT, B9D1, BABAM1, BABAM2, BACC1, BACE1, BACE2, BAD, BAG1,
BAG2, BAG3, BAG4, BAG5, BAG6, BAHCC1, BAHD1, BAIAP2, BAIAP2-DT, BAIAP2L1, BAIAP3, BAK1, BAMBI, BANF1, BANK1, BANP, BAP1, BARD1, BATF2, BATF3, BAX, BAZ1A, BAZ1B, BAZ2A, BAZ2B,
BBC3, BBIP1, BBLN, BBOF1, BBS1, BBS10, BBS12, BBS2, BBS4, BBS5, BBS7, BBS7-DT, BBS9, BBX, BCAM, BCAN-AS2, BCAP29, BCAP31, BCAR1, BCAR3, BCAS2, BCAS3, BCAT2, BCCIP, BCDIN3D,
BCDIN3D-AS1, BCKDHA, BCKDHB, BCKDK, BCL10, BCL2, BCL2L1, BCL2L11, BCL2L12, BCL2L13, BCL2L2, BCL2L2-PABPN1, BCL3, BCL6, BCL6B, BCL7A, BCL7B, BCL9, BCL9L, BCLAF1, BCO2, BCOR, BCORL1, BCR, BCRP2,
BCRP8, BCS1L, BDH1, BDKRB2, BDNF, BDNF-AS, BDP1, BEAN1-AS1, BECN1, BEGAIN, BEND3, BEND6, BEND7, BEST3, BET1, BET1L, BEX2, BEX3, BEX4, BFAR, BFSP1, BHLHA15, BHLHE40, BHLHE41, BICD1,
BICD2, BICRA, BICRA-AS2, BICRAL, BID, BIN1, BIN3, BIRC2, BIRC3, BIRC5, BIRC6, BIRC7, BISPR, BIVM, BKGD, BLCAP, BLM, BLMH, BLOC1S1, BLOC1S2, BLOC1S3, BLOC1S5, BLOC1S5-TXNDC5, BLOC1S6, BLTP1,
BLTP2, BLTP3A, BLTP3B, BLTP3B-DT, BLVRB, BLZF1, BMAL1, BMAL2, BMERB1, BMI1, BMP1, BMP4, BMP6, BMP7, BMP8A, BMP8B, BMPR1A, BMPR2, BMS1, BMS1P4, BMS1P4-AGAP5, BNIP1, BNIP2, BNIP3, BNIP3L,
BOD1, BOD1L1, BOLA1, BOLA3, BOLA3-DT, BOP1, BORA, BORCS5, BORCS7, BORCS8, BPGM, BPHL, BPNT1, BPNT2, BPTF, BRAF, BRAP, BRAT1, BRCA1, BRCA2, BRCC3, BRD1, BRD10, BRD2, BRD3,
BRD3OS, BRD4, BRD7, BRD8, BRD9, BRF1, BRF2, BRI3, BRIP1, BRIX1, BRK1, BRME1, BRMS1, BRMS1L, BROX, BRPF1, BRPF3, BRSK1, BRSK2, BRWD1, BRWD3, BSCL2, BSDC1, BSG, BSN,
BSN-DT, BST2, BTAF1, BTBD1, BTBD10, BTBD19, BTBD2, BTBD6, BTBD7, BTBD9, BTD, BTF3, BTF3L4, BTG1, BTG2, BTG2-DT, BTG3, BTK, BTN2A1, BTN2A2, BTN2A3P, BTN3A1, BTN3A2, BTN3A3, BTNL12P,
BTRC, BUB1, BUB1B, BUB3, BUD13, BUD13-DT, BUD23, BUD31, BX255925.1, BX284668.6, BX323046.1, BYSL, BZW1, BZW2, C10orf143, C10orf88B, C10orf95-AS1, C11orf24, C11orf52, C11orf58, C11orf65, C11orf68, C11orf71, C11orf91, C11orf98,
C12orf43, C12orf57, C12orf60, C12orf75, C12orf76, C14orf119, C14orf132, C14orf93, C15orf40, C16orf46, C16orf86, C16orf95, C16orf95-DT, C17orf100, C17orf114, C17orf58, C17orf75, C18orf32, C18orf54, C19orf12, C19orf25, C19orf38, C19orf44, C19orf47, C19orf48P,
C19orf53, C19orf81, C1D, C1GALT1, C1GALT1C1, C1GALT1C1L, C1orf122, C1orf159, C1orf174, C1orf198, C1orf21, C1orf21-DT, C1orf216, C1orf220, C1orf35, C1orf50, C1orf52, C1orf53, C1orf74, C1QBP, C1QL1, C1QL4, C1QTNF6, C1RL, C1RL-AS1,
C2, C20orf96, C21orf58, C21orf91, C22orf23, C22orf39, C22orf46P, C2CD2, C2CD2L, C2CD3, C2CD5, C2orf15, C2orf42, C2orf68, C2orf69, C2orf69P1, C2orf76, C2orf78, C2orf92, C3orf18, C3orf38, C3orf52, C3orf80, C4orf33, C4orf36,
C4orf46, C5AR1, C5orf15, C5orf22, C5orf24, C5orf34, C5orf63, C6orf120, C6orf132, C6orf136, C6orf47, C6orf52, C6orf62, C7orf25, C8G, C8orf44, C8orf58, C8orf76, C8orf82, C9, C9orf163, C9orf43, C9orf72, C9orf78, C9orf85,
CA11, CA13, CA2, CA5B, CA5BP1, CAAP1, CAB39, CAB39L, CABIN1, CABLES1, CABLES2, CABP1, CABP1-DT, CABYR, CACFD1, CACHD1, CACNA1A, CACNA1G, CACNA1H, CACNA2D1, CACNA2D2, CACNA2D4, CACNB1, CACNB2, CACNB3,
CACNG8, CACTIN, CACTIN-AS1, CACUL1, CACYBP, CAD, CADM1, CADM4, CADPS2, CAGE1, CALB2, CALCOCO1, CALD1, CALHM3, CALM1, CALM2, CALM3, CALR, CALR3, CALU, CAMK1D, CAMK2D, CAMK2G, CAMK2N1, CAMK2N2,
CAMK4, CAMKK1, CAMKK2, CAMKMT, CAMLG, CAMSAP1, CAMSAP2, CAMTA1, CAMTA2, CAND1, CANX, CAP1, CAP1P2, CAP2, CAPG, CAPN1, CAPN1-AS1, CAPN10, CAPN12, CAPN15, CAPN2, CAPN3, CAPN7, CAPNS1, CAPRIN1,
CAPRIN2, CAPS2, CAPZA1, CAPZB, CARD10, CARD19, CARD8, CARF, CARHSP1, CARHSP1-DT, CARM1, CARMIL1, CARMIL2, CARMIL3, CARNMT1, CARS1, CARS2, CASC2, CASC3, CASC9, CASD1, CASK, CASKIN2, CASP10, CASP2,
CASP3, CASP4, CASP6, CASP7, CASP8, CASP8AP2, CASP9, CAST, CASTOR1, CASTOR3P, CASZ1, CATIP, CATIP-AS1, CATSPER2P1, CATSPERD, CATSPERQ, CAV1, CAV2, CAV2-DT, CAVIN1, CAVIN3, CBARP, CBFA2T2, CBFB, CBL,
CBLB, CBLC, CBLL1, CBLL1-AS1, CBLN3, CBR1, CBR3-AS1, CBR4, CBX1, CBX2, CBX3, CBX3P2, CBX4, CBX5, CBX7, CBX8, CBY1, CC2D1A, CC2D1B, CC2D2A, CC2D2B, CCAR1, CCAR2, CCDC102B, CCDC106,
CCDC107, CCDC110, CCDC112, CCDC117, CCDC12, CCDC120, CCDC121, CCDC124, CCDC125, CCDC126, CCDC127, CCDC134, CCDC136, CCDC137, CCDC138, CCDC14, CCDC142, CCDC144NL, CCDC146, CCDC148, CCDC150, CCDC152, CCDC157, CCDC159, CCDC163,
CCDC167, CCDC174, CCDC18, CCDC184, CCDC186, CCDC191, CCDC22, CCDC25, CCDC28A, CCDC28B, CCDC3, CCDC32, CCDC34, CCDC38, CCDC39-AS1, CCDC40, CCDC43, CCDC47, CCDC51, CCDC57, CCDC59, CCDC6, CCDC61, CCDC63, CCDC66,
CCDC68, CCDC69, CCDC7, CCDC71, CCDC74A, CCDC74B, CCDC77, CCDC8, CCDC82, CCDC83, CCDC86, CCDC87, CCDC88A, CCDC88B, CCDC88C, CCDC9, CCDC90B, CCDC91, CCDC92, CCDC92B, CCDC97, CCDC9B, CCHCR1, CCM2, CCM2L,
CCN1, CCN2, CCNA2, CCNB1, CCNB1IP1, CCNB2, CCNB3, CCNC, CCND1, CCND2, CCND3, CCNDBP1, CCNE1, CCNE2, CCNF, CCNG1, CCNG2, CCNH, CCNI, CCNJL, CCNK, CCNL1, CCNL2, CCNP, CCNQ,
CCNT1, CCNT2, CCNY, CCNYL1, CCNYL2, CCR10, CCR3, CCR5AS, CCRL2, CCS, CCSAP, CCSER2, CCT2, CCT3, CCT4, CCT5, CCT6A, CCT6B, CCT6P1, CCT6P3, CCT7, CCT8, CCZ1, CCZ1B, CCZ1P1,
CD101-AS1, CD109, CD109-AS1, CD151, CD163L1, CD164, CD164L2, CD22, CD27-AS1, CD274, CD276, CD2AP, CD2BP2, CD300LG, CD320, CD33, CD40, CD44, CD46, CD47, CD55, CD58, CD63, CD63-AS1, CD68,
CD70, CD72, CD81, CD81-AS1, CD82, CD83, CD9, CD99, CD99L2, CD99P1, CDA, CDADC1, CDAN1, CDC123, CDC14A, CDC14B, CDC16, CDC20, CDC20-DT, CDC20B, CDC23, CDC25A, CDC25B, CDC25C, CDC26,
CDC27, CDC34, CDC37, CDC37L1, CDC37L1-DT, CDC40, CDC42, CDC42BPA, CDC42BPB, CDC42BPG, CDC42EP1, CDC42EP4, CDC42SE1, CDC42SE2, CDC45, CDC50A, CDC6, CDC7, CDC73, CDCA2, CDCA3, CDCA4, CDCA5, CDCA7, CDCA7L,
CDCA8, CDCP1, CDH1, CDH13-AS2, CDH15, CDH22, CDH24, CDHR2, CDHR3, CDIN1, CDIP1, CDIPT, CDIPTOSP, CDK1, CDK10, CDK11B, CDK12, CDK13, CDK16, CDK17, CDK18, CDK19, CDK2, CDK2AP1, CDK2AP2,
CDK4, CDK5, CDK5R1, CDK5R2, CDK5RAP1, CDK5RAP2, CDK5RAP3, CDK6, CDK6-AS1, CDK7, CDK8, CDK9, CDKAL1, CDKL1, CDKL3, CDKN1A, CDKN1B, CDKN2A, CDKN2AIP, CDKN2B, CDKN2C, CDKN2D, CDNF, CDON, CDPF1,
CDR2, CDR2-DT, CDS1, CDS2, CDT1, CDV3, CDYL, CDYL-AS1, CEBPA, CEBPA-DT, CEBPB-AS1, CEBPG, CEBPZ, CEBPZOS, CECR2, CELF1, CELF4, CELSR1, CELSR2, CELSR3, CEMIP, CEMIP2, CEMP1, CENATAC, CENPA,
CENPBD1P, CENPC, CENPE, CENPF, CENPH, CENPI, CENPK, CENPL, CENPM, CENPN, CENPO, CENPP, CENPQ, CENPS, CENPS-CORT, CENPT, CENPU, CENPV, CENPVL3, CENPW, CENPX, CEP112, CEP120, CEP128, CEP131,
CEP135, CEP152, CEP162, CEP164, CEP170, CEP19, CEP192, CEP20, CEP250, CEP290, CEP43, CEP44, CEP55, CEP57, CEP57L1, CEP63, CEP68, CEP70, CEP72, CEP76, CEP78, CEP83, CEP83-DT, CEP85, CEP89,
CEP95, CEP97, CEPT1, CERCAM, CEROX1, CERS2, CERS4, CERS5, CERT1, CES2, CES3, CES5A, CETN2, CETN3, CETN3-AS1, CFAP119, CFAP161, CFAP184, CFAP20, CFAP206, CFAP20DC, CFAP210, CFAP221, CFAP251, CFAP263,
CFAP276, CFAP298, CFAP298-TCP10L, CFAP36, CFAP410, CFAP418, CFAP43, CFAP46, CFAP52, CFAP54, CFAP57, CFAP61, CFAP68, CFAP69, CFAP73, CFAP74, CFAP77, CFAP92, CFAP96, CFAP97, CFAP99, CFDP1, CFL1, CFL1P1, CFL2,
CFLAR, CFLAR-AS1, CGB1, CGB2, CGB7, CGGBP1, CGNL1, CGREF1, CGRRF1, CHAC1, CHAF1A, CHAF1B, CHAMP1, CHCHD1, CHCHD10, CHCHD2, CHCHD3, CHCHD4, CHCHD5, CHCHD6, CHCHD7, CHCT1, CHD1, CHD1L, CHD2,
CHD3, CHD4, CHD5, CHD6, CHD7, CHD8, CHD9, CHEK1, CHEK2, CHERP, CHIC2, CHID1, CHILL1, CHIT1, CHKA, CHKB, CHKB-CPT1B, CHKB-DT, CHLSN, CHM, CHML, CHMP1A, CHMP1B, CHMP1B2P, CHMP2A,
CHMP2B, CHMP3, CHMP4A, CHMP4B, CHMP5, CHMP6, CHMP7, CHN1, CHN2, CHORDC1, CHP1, CHPF, CHPF2, CHPT1, CHRAC1, CHRNA5, CHRNA7, CHRNB4, CHROMR, CHST10, CHST11, CHST12, CHST14, CHST2, CHST4,
CHST6, CHST7, CHST8, CHSY1, CHTF18, CHTF8, CHTOP, CHUK, CHURC1, CHURC1-FNTB, CIAO1, CIAO2A, CIAO2B, CIAO3, CIAPIN1, CIB1, CIB2, CIBAR1, CIBAR1-DT, CIBAR2, CIC, CIDECP1, CILK1, CILP2, CIMIP2C,
CIMIP5, CIMIP6, CINP, CIP2A, CIPC, CIRBP, CIRBP-AS1, CIRSR, CISD2, CISD3, CISTR, CIT, CITED2, CITED4, CIZ1, CKAP2, CKAP2-DT, CKAP2L, CKAP4, CKAP5, CKB, CKLF, CKLF-CMTM1, CKMT2-AS1, CKS1B,
CKS2, CLASP1, CLASP2, CLASRP, CLBA1, CLCC1, CLCF1, CLCN2, CLCN3, CLCN4, CLCN6, CLCN7, CLCNKB, CLDN12, CLDN14-AS1, CLDN23, CLDN3, CLDN4, CLDN6, CLDN7, CLDND1, CLDND1-AS1, CLDND2, CLEC16A, CLEC2D,
CLEC4OP, CLHC1, CLIC1, CLIC4, CLINT1, CLIP1, CLIP2, CLIP4, CLK1, CLK2, CLK3, CLK4, CLMP, CLN3, CLN5, CLN6, CLN8, CLN8-AS1, CLNS1A, CLOCK, CLP1, CLPB, CLPP, CLPSL2, CLPTM1,
CLPTM1L, CLPX, CLSPN, CLSTN1, CLTA, CLTB, CLTC, CLTCL1, CLU, CLUH, CLUHP3, CLUL1, CLYBL, CMAS, CMBL, CMC1, CMC2, CMC4, CMIP, CMPK1, CMPK2, CMTM3, CMTM4, CMTM6, CMTM7,
CMTR1, CMTR2, CNBD2, CNBP, CNDP2, CNEP1R1, CNGA4, CNIH1, CNIH3, CNKSR3, CNN2, CNN3, CNNM3, CNNM4, CNOT1, CNOT10, CNOT11, CNOT2, CNOT3, CNOT4, CNOT6, CNOT6L, CNOT7, CNOT8, CNOT9,
CNP, CNPPD1, CNPY2, CNPY4, CNST, CNTD1, CNTLN, CNTNAP1, CNTNAP2, CNTNAP3B, CNTNAP3C, CNTRL, CNTROB, COA1, COA3, COA4, COA5, COA6, COA6-AS1, COA7, COA8, COASY, COBL, COG1, COG2,
COG3, COG4, COG5, COG6, COG8, COIL, COL12A1, COL16A1, COL1A1, COL4A4, COL4A5, COL4A6, COL5A1, COL6A1, COL6A2, COL6A4P1, COL9A2, COL9A3, COLEC11, COMMD1, COMMD10, COMMD2, COMMD3, COMMD3-BMI1, COMMD4,
COMMD5, COMMD6, COMMD7, COMMD8, COMT, COMTD1, COP1, COPA, COPB1, COPB2, COPB2-DT, COPE, COPG1, COPG2, COPRS, COPS2, COPS3, COPS4, COPS5, COPS6, COPS7A, COPS7B, COPS8, COPS8-DT, COPS9,
COPZ1, COQ10A, COQ10B, COQ2, COQ3, COQ4, COQ5, COQ6, COQ7, COQ7-DT, COQ8A, COQ8B, COQ9, CORO1A, CORO1B, CORO1C, CORO2A, CORO2B, CORO6, CORO7, COSMOC, COTL1, COX10, COX10-DT, COX11,
COX14, COX15, COX16, COX17, COX18, COX19, COX20, COX4I1, COX5A, COX5B, COX6A1, COX6B1, COX6B2, COX6C, COX7A2, COX7A2L, COX7B, COX7C, COX8A, COXFA4, CPA4, CPAP, CPB2-AS1, CPE, CPEB2,
CPEB2-DT, CPEB3, CPEB4, CPLANE2, CPM, CPNE1, CPNE3, CPNE7, CPNE8, CPOX, CPPED1, CPQ, CPS1, CPSF1, CPSF2, CPSF3, CPSF4, CPSF6, CPSF7, CPT1C, CPT2, CPTP, CPVL, CRABP2, CRACD,
CRACDL, CRADD, CRAMP1, CRAT, CRB3, CRBN, CRCP, CREB1, CREB3L2, CREB3L4, CREBBP, CREBL2, CREBRF, CREBZF, CREG1, CRELD1, CRELD2, CREM, CRHR1, CRIM1, CRIM1-DT, CRIP1, CRIP2, CRIPT, CRISPLD2,
CRK, CRLF3, CRLS1, CRNKL1, CROCCP2, CRPPA, CRTAP, CRTC1, CRTC2, CRTC3, CRTC3-AS1, CRY1, CRY2, CRYBB2P1, CRYBG2, CRYBG3, CRYL1, CRYM, CRYZ, CRYZL1, CRYZL2P, CRYZL2P-SEC16B, CS, CSAD, CSDE1,
CSE1L, CSE1L-DT, CSF1, CSGALNACT2, CSGALNACT2-DT, CSK, CSNK1A1, CSNK1D, CSNK1E, CSNK1G1, CSNK1G2, CSNK1G3, CSNK2A1, CSNK2A2, CSNK2B, CSPG4, CSPG5, CSPP1, CSRNP1, CSRNP2, CSRP1, CSRP1-AS1, CSRP2, CST3, CSTF1,
CSTF2, CSTF2T, CSTF3, CSTF3-DT, CSTPP1, CT62, CTBP1, CTBP1-DT, CTBP2, CTBS, CTC1, CTCF, CTDNEP1, CTDP1, CTDP1-DT, CTDSP1, CTDSP2, CTDSPL2, CTF1, CTH, CTHRC1, CTIF, CTNNA1, CTNNA1-AS1, CTNNAL1,
CTNNB1, CTNNBIP1, CTNNBL1, CTNND1, CTNS, CTPS1, CTPS2, CTR9, CTSA, CTSB, CTSC, CTSD, CTSV, CTSZ, CTTN, CTTNBP2NL, CTU1, CTU2, CTXN1, CUEDC1, CUEDC2, CUL2, CUL3, CUL4A, CUL4B,
CUL5, CUL7, CUL9, CUTA, CUTC, CUX1, CWC15, CWC22, CWC25, CWC27, CWF19L1, CWF19L2, CXADR, CXCL16, CXCL3, CXCL8, CXorf38, CXorf58, CXXC1, CXXC4, CXXC5, CYB561, CYB561A3, CYB561D1, CYB561D2,
CYB5B, CYB5D1, CYB5D2, CYB5R1, CYB5R2, CYB5R3, CYB5R4, CYB5R5, CYBA, CYBC1, CYC1, CYCS, CYFIP1, CYFIP2, CYP1A1, CYP1B1, CYP1B1-AS1, CYP20A1, CYP24A1, CYP26B1, CYP2E1, CYP2R1, CYP2S1, CYP2U1, CYP46A1
